Organism: Caenorhabditis elegans
Source: Alliance of Genome Resources disease annotations
Evidence codes: IEA electronic annotation

Associated genes (2):
- R09H10.3 (putative 5-hydroxyisourate hydrolase R09H10.3): implicated via orthology, IEA based on TTR (Hsa)
- ZK697.8 (putative 5-hydroxyisourate hydrolase ZK697.8): implicated via orthology, IEA based on TTR (Hsa), Ttr (Mmu)

Disease: hereditary systemic amyloidosis 1
An amyloidosis that is characterized by a loss of sensation in the extremities, cardiomyopathy, nephropathy, vitreous opacities, and CNS amyloidosis resulting from abnormal deposits of amyloid protein in the body's organs and tissues and has material basis in autosomal dominant inheritance of mutations in the TTR gene.
Identifier: DOID:0050638
Synonyms: amyloidogenic transthyretin amyloidosis; ATTR amyloidosis; ATTRm amyloidosis; Corino de Andrade's disease; familial transthyretin amyloidosis; familial transthyretin cardiac amyloidosis
Parent terms: is a autosomal dominant disease; is a heart disease; is a Familial Amyloid Polyneuropathies
